Organism: Homo sapiens
Source: Enrichr library Rare Diseases GeneRIF ARCHS4 Predictions
Set type: genes associated with a disease
Resource: https://www.ncbi.nlm.nih.gov/gene/about-generif

Genes (200):
TMSB15A, POLB, CERS3, DSG3, UBE2E3, HIC1, GRIK2, RPS12P18, ZIC3, PCDH11Y, MID1, RFX3, PCBD2, NREP, GSTA4, ZNF292, SANBR, DENND2A, KRT6A, OLFML2A, NIFKP3, RP4-631H13.6, ZIC1, FZD3, ZNF703,
CCDC160, RCN2, C14orf132, CPT1C, MLLT11, KRT6B, PCDHB2, TUSC3, ZFHX4, LMO1, DISP2, RPL31P3, ATAT1, CXADR, CDON, FNBP1L, TUBB2B, YWHAE, DCC, KALRN, KLC1, DNALI1, SYT11, ATP5MC2P4, CTTNBP2NL,
CDH2, MAP2, NDUFB2, ZIC5, GJB6, HES5, CHD7, ZNF875, IL17RD, RP11-464D20.2, ELAVL4, WSB1, EPHB3, ZNF738, ITSN1, MAP6, AC009474.2, PGAP1, SPA17, ELAVL2, RUFY3, KB-1396H2.2, PGLYRP3, ST8SIA2, TUBA1A,
ZNF618, KIF21A, LHX2, VWA5B1, CNTNAP2, CRMP1, ZC2HC1A, RPS12P23, DUOX1, BNIP3P1, TUT4, RP11-522B15.1, RP11-399E6.2, CFAP96, KRT16, RPL23AP91, PCDHGB6, RPL14P3, UNC13C, NKAIN1, JPT1, SAT2, PTN, LRRC49, TGM1,
GGTLC5P, AUTS2, RPL23AP17, ZC3H13, GPC2, KIF5C, BEX4, CFAP53, MEX3A, GAP43, TSPAN6, IGFBP2, GLI3, MAGEF1, AGPAT4, SRGAP3, TMEFF1, GRIA1, MAP1B, CFAP263, MYEF2, TIA1, FAM227A, DYNC2I1, RP11-321A17.3,
IQUB, CCDC40, TAB1, CSRP2, PAK3, TTC3, DCLK1, TAGLN3, SLIT2, KRT6C, AKAP9, IFT81, ATRX, SPRR1B, ZNF419, RP11-561C5.4, RPL27AP, KIF1B, TCAF1, PTBP2, NIFK, IFT22, DYNLT2B, MORN4, SOX1,
ELAVL3, MAGED4B, S100A7A, OGA, STOX2, ABI3, CELF5, FEZF2, FBXO6, VANGL2, NLGN3, RP11-983G14.3, KCTD10, CFDP1, TCTN2, RP11-235D19.2, RPL10P14, POU3F3, ZNF142, SBK1, SVBP, SOX11, PFN2, CFAP90, PHF21B,
RSF1, RP11-168A11.4, RP11-382A20.3, RPS8P10, S100A7, NUDT3, ATCAY, RPL17P44, FEZ1, ESYT3, ZNF503, AFDN, LYLDT1, ENAH, IVL, ENO2, OTX2, SEPTIN3, RPL36AP21, DRAXIN, ALOX12B, RPL36AP43, CORO2B, EFS, DPYSL5

Set: Cerebellum agenesis hydrocephaly
